Disease: Vici syndrome
Species: Homo sapiens
Database: Rat Genome Database disease ontology annotations
Description: A syndrome characterized by callosal agenesis, cataracts, cardiomyopathy, combined immunodeficiency and hypopigmentation. It has material basis in mutation in the EPG5 gene on chromosome 18q12.3.
Identifier: DOID:0060356
Synonyms: absent corpus callosum, cataract immunodeficiency; EPG5-RELATED CONDITION; immunodeficiency with cleft lip/palate, cataract, hypopigmentation, and absent corpus callosum; VICIS
Parent terms: is a autosomal recessive disease; is a syndrome; is a cataract; is a Agenesis of Corpus Callosum
Evidence codes: EXP inferred from experiment; IAGP association of genotype and phenotype

Genes annotated directly (1):
- EPG5 (ectopic P-granules 5 autophagy tethering factor): EXP from CTD PMID:23222957; IAGP from ClinVar; IAGP from OMIM; 10 more
